Organism: Homo sapiens
Source: miEAA, NPInter mature

microRNAs (3):
hsa-miR-30b-3p, hsa-miR-30d-3p, hsa-miR-30e-3p

microRNA set: NONHSAG034513
